# histone H4K deacetylase activity

Organism: Drosophila melanogaster
Source: Gene Ontology annotations
Aspect: molecular function
Evidence codes: IDA direct assay

Removal of an acetyl group from a lysine residue in a histone H4.

Genes annotated directly (1):
- Sirt1 (Sirtuin 1): enables, IDA PMID:11281647

Further genes annotated to more specific terms (3):
- HDAC6 (Histone deacetylase 6)
- HDAC1 (Histone deacetylase 1)
- HDAC3 (Histone deacetylase 3)

Identifier: GO:0141051
Parent terms: is a histone deacetylase activity
Child terms with annotated genes: histone H4K16 deacetylase activity, hydrolytic mechanism (3); histone H4K16 deacetylase activity, NAD-dependent (1); histone H4K12 deacetylase activity, hydrolytic mechanism (3); histone H4K5 deacetylase activity, hydrolytic mechanism (3); histone H4K8 deacetylase activity, hydrolytic mechanism (3)
